Organism: Homo sapiens
Source: GenCC gene-disease validity submissions

Genes (1):
- BRCA1 (BRCA1 DNA repair associated): moderate (autosomal dominant, Genomics England PanelApp) PMID:30558719

Disease: pancreatic cancer, susceptibility to, 4
Identifier: MONDO:0013685
